# Agenesis of permanent maxillary lateral incisor

Organism: Homo sapiens
Source: Human Phenotype Ontology gene annotations

Agenesis of one or more upper lateral secondary incisor.

Genes with this phenotype in their diseases (1):
- LRP6 (LDL receptor related protein 6): autosomal dominant osteopetrosis 4 (OMIM:621449, 3/4)

Identifier: HP:0011050
Synonyms: Agenesis of permanent upper lateral incisor; Failure of development of permanent maxillary lateral incisor; Failure of development of permanent upper lateral incisor
Parent terms: is a Agenesis of maxillary lateral incisor
